muscle cell of abdominal 2 dorsal acute muscle 3
Drosophila melanogaster, FlyBase phenotype annotations (phenotypic class, or the anatomical structure affected)

Any muscle cell (FBbt:00005074) that is part of some abdominal 2 dorsal acute muscle 3 (FBbt:00058506).

Identifier: FBbt:00000687
Synonyms: A2 DA3 cell
Parent terms: is a muscle cell of A1-7 dorsal acute muscle 3; is a abdominal 2 dorsal acute muscle cell; part of abdominal 2 dorsal acute muscle 3

Genes whose perturbation gives this phenotype (6):
- ab (abrupt): ab<clu-1> PMID:7498790; ab<clu3> PMID:7498790; ab<clu2> PMID:7498790; 2 more
- insc (inscuteable): insc<P49> PMID:10068642
- kn (knot): kn<col-2> PMID:10068642; kn<col-1> PMID:10068642; kn<col-3> PMID:10068642; 1 more
- numb (numb): numb<1> PMID:10068642
- rho (rhomboid): rho<5> PMID:2110920
- spdo (sanpodo): spdo<K433> PMID:10068642
